Organism: Danio rerio
Source: FishEnrichr library GO Biological Process 2018
Set type: genes annotated to a Gene Ontology biological process

Genes (32):
adad1, adad2, adar, adarb1a, adarb1b, adarb2, casc3, clp1, dicer1, dis3, dis3l, dis3l2, drosha, lig1, lig3, lsm1, lsm7, lsm8, mrpl44, mtrex, pcna, pola1, pole, rnaset2, rnaset2l,
skic2, snd1, snrpg, supv3l1, tent2, tp53rk, ythdf2

Set: RNA metabolic process (GO:0016070)
